MEF2D (Homo sapiens): relations recorded in MSigDB transcription factor motif sets

MEF2D has its expression controlled by ESR1; ESRRA; HMGA1; LEF1; MYOD1; PAX4; REPIN1; SF1; SP1; TCF3; TFAP4; UBP1.